# YD15

Organism: Homo sapiens
Source: Harmonizome dataset CCLE Cell Line Gene CNV Profiles
Set type: cell line
Association: gene-cell line associations by copy number variation of gene across cell lines
Measurement: copy number variation by microarray

cell line derived from salivary_gland (Cancer Cell Line Encyclopedia)

High copy number (218):
CSTF3-DT, CSTF3, SLEAR, LINC00294, EIF3M, PRRG4, NACA4P, CCDC73, TCP11L1, CD59, QSER1, HIPK3, C11orf91, DEPDC7, FBXO3, POTEH, ELF5, CAT, EHF, OR11H1, CYP4F35P, ANKRD20A5P, LMO2, MC5R, ZNF706,
CAPRIN1, ABTB2, KIAA1549L, NAT10, MIR3976HG, LINC00526, AKAIN1, LINC00667, ZBTB14, EPB41L3, LRRC30, LINC00668, LAMA1, METTL4, LOC727896, LPIN2, CBX3P2, NDC80, EMILIN2, MIR5190, LDLRAD4-AS1, CIDEA, MIR4526, MIMS1, CEP76,
RNMT, CEP192, MPPE1, PTPN2, PSMG2, CHMP1B, SEH1L, AFG3L2, PRELID3A, TUBB6, SPIRE1, GNAL, IMPA2, NAPG, TXNDC2, TWSG1, APCDD1, RALBP1, PPP4R1, RAB31, NDUFV2, ANKRD12, RAB12, MTCL1, NCALD,
ARHGEF17, MIR3976, TMEM200C, MIR4317, LINC01387, ARHGAP28, CXADRP3, POTEC, ZNF519, L3MBTL4, GRHL2, LOC644669, MIR3156-2, LOC100192426, COLEC12, USP14, THOC1, C18orf61, PRR14, VAPA, PIEZO2, CD44, SLC1A2, MBD5, LINC00470,
RAB27A, DNAH10, MC2R, DAB1, SMCHD1, MYOM1, TYMSOS, TYMS, CLUL1, YES1, ADCYAP1, LDLRAD4, MIR1343, APIP, PDHX, TBC1D3C, MYL12B, MYL12A, CETN1, ENOSF1, ANKRD30B, FAM225A, FAM225B, DLGAP1-AS5, DLGAP1-AS3,
TGIF1, PTPRM, DLGAP1-AS1, ARHGAP8, CEBPD, CLXN, ATP6V1H, TCEA1, RGS20, DLGAP1, MOS, UBE2V2, MCM4, TBL1X, SNORD54, RPS20, MRPL15, TEAD4, CA8, RAB2A, LYPLA1, CHCHD7, LINC00293, PPDPFL, SOX17,
LOC100287846, OR11H12, PCMTD1, PRKDC, TMEM68, TECTA, UBXN2B, CYP7A1, LOC100130298, ALKAL1, NPBWR1, SBF1P1, OPRK1, SDCBP, LYN, LINC00968, PENK, BPNT2, RP1, CHD7, LOC100507651, LOC286177, LINC00588, TGS1, NSMAF,
SDR16C5, XKR4, PLAG1, SNAI2, PRR5-ARHGAP8, TOX, FAM110B, MIR4470, ODF4, ROCK1P1, RAG1, RAG2, TRAF6, IFTAP, ASPH, RB1CC1, MIR3973, COMMD9, LDLRAD3, PRR5L, HCN1, FJX1, TRIM44, LOC642426, SPIDR,
ST18, PAMR1, CLVS1, SNTG1, ANKRD30A, OR5P2, LOC654342, F3, LHFPL3, ABCD3, FAM157A, PXDNL, GGT8P, POLB, ESPNP, OR1G1, LRRC37A4P, IKBKB

Low copy number (455):
C17orf67 ARPC4-TTLL3 TTLL3 PLEKHA8 MYO18A CRYBA1 ST6GAL1 NUFIP2 PLEKHA6 CAVIN1 PIPOX RNU5E-1 STAT5B STAT3 RNU5D-1 ANKFN1 ATP6V0A1 MIR4725 MIR365B MIR193A MIR4523 ELOVL2 SEZ6 NAA15 L3MBTL3
STAT5A RCAN1 ATP2B2 TAOK1 AKT3 LOC100294145 CFHR1 MIR4724 KRT85 EXOC4 MET MTG1 CAB39L ITGAE LINC00971 EVI2A RAB11FIP4 OMG EVI2B ARHGAP19 CFHR3 TEX26 MPP7 JAK2 TUNAR
NRG1 KRTAP4-11 GNG7 ERC1 NF1 TSPAN10 OXLD1 CCDC137 PDE6G NPLOC4 ARHGAP19-SLIT1 NLGN4X ARL16 PPP1R27 GCGR P4HB MCRIP1 SLC25A10 MRPL12 HGS LILRB5 LILRB1 LILRA1 LILRA2 LILRP2
ALYREF ARHGDIA ANAPC11 LAIR2 KIR3DX1 LAIR1 TRHR LILRA4 LENG9 CDC42EP5 TTYH1 LENG8 TMEM74 ENY2 EBAG9 NUDCD1 LILRB2 MIR4752 UPK1A ETV2 UPK1A-AS1 COX6B1 ZBTB32 LOC100506469 ATP4A
TMEM147 GAPDHS HAMP USF2 HAUS5 RBM42 ARHGAP33 HSPB6 LIN37 PRODH2 PROSER3 PSENEN IGFLR1 U2AF1L4 LSR MAFG PYCR1 SIRT7 MAFG-AS1 NPB PCYT2 MYADML2 PKHD1L1 LILRB4 WDR87
LRFN3 LOC644554 WDR62 POLR2I FAM187B NPHS1 TYROBP HCST KMT2B FFAR2 ZFP30 ZNF781 ZNF607 NOTUM ZNF540 ZNF571 ZNF571-AS1 ZNF573 ZNF569 MIR4471 PABPC1 LILRA5 EMC2 HPN FXYD3
ZNF792 FXYD1 LGI4 GRAMD1A SCN1B FXYD7 HPN-AS1 KIR2DL3 TBCB COX7A1 ZNF565 ZNF146 SNX31 CCBE1 SBSN POP1 KRTDAP DMKN ALKBH6 THAP8 CLIP3 SDHAF1 MIR5196 CRACR2A APLP1
KIRREL2 NFKBID ASPSCR1 STRA13 LOC100128682 ZNF527 ZNF570 ZNF793 VSTM1 TFPT FBXO43 POLR2K DPF1 TARM1 COX6C ANKRD46 YWHAZ SYBU FXYD5 CAPNS1 SPRED3 GGN RASGRP4 TSLIG3C PSMD8
TTLL2 PPP1R14A SPINT2 ERICH5 SNORA72 RPL30 RIDA ZNF875 LINC00904 SYNE4 CD22 LOC284412 DUS1L DCXR GPS1 RAC3 LRRC45 PRPF31 LENG1 CNOT3 OSCAR NDUFA3 RNF19A TSEN34 SPAG1
LOC400685 ZNF599 ZNF181 SCGB2B2 SCGB1B2P WTIP ZNF302 MTDH ZNF30 CAPN12 FASN KCTD15 SARS2 MRPS12 FBXO17 FBXO27 LGALS7B BBS9 LOC644189 KCNK6 C19orf33 YIF1B CATSPERG TEX19 UTS2R
CD7 CACNG6 MIR373 MIR371B MIR372 MIR371A MIR518A2 MIR517C MIR516B1 MIR518E MIR522 MIR516A1 MIR521-1 MIR527 MIR519A1 MIR520H KCNS2 ANGPT1 FFAR1 RFNG HNRNPA1P10 TMC4 MBOAT7 EIF3E MTERF3
PDCD2L TSPYL5 UBA2 GARRE1 GPI SCGB2B3P LAPTM4B LGALS4 CCER2 SLC16A3 NFKBIB HNRNPL ECH1 SIRT2 RINL EIF3K PLEKHF1 POP4 C19orf12 SECTM1 CSNK1D NLRP12 MIR520E MIR515-1 MIR515-2
MIR519E MIR524 MIR521-2 MIR1283-1 MIR517A MIR526A1 MIR519C MIR525 MIR523 MIR520F MIR520A MIR519D MIR520C MIR526B MIR520B MIR518C MIR518B MIR518F MIR518D MIR1283-2 MIR519B MIR518A1 MIR516B2 MIR526A2 MIR516A2
MIR519A2 NIPAL2 ZNF850 RGS22 RSPO2 UQCRB ZNF383 LOC100500773 CFAP418 CARMIL1 PLEKHF2 ACTN4 MIR875 MIR599 MYADM LOC100505835 LGALS7 MAP4K1 SLC7A10 CEBPA-DT CEBPA ZNF536 CEBPG LRP3 CACNG8
MIR935 OSR2 MIR1323 MIR512-2 MIR512-1 MIR498 MIR520D MIR520G MIR517B MATN2 CACNG7 ZNF567 ZNF790 LOC728752 ZNF566 LSM14A INTS8 TP53INP1 NDUFAF6 CCNE2 ZNF529 ZNF382 ZNF260 UQCRFS1 OGFOD3
ZFP82 URI1 GPATCH1 RHPN2 FAAP24 DPRX ZNF790-AS1 PIP4P2 PTDSS1 UNC93A ZNF585B ZNF585A MIR4661 LOC100288748 ESRP1 DPY19L4 MIR3150B MIR3150A LINC01298 RYR1 ZNF420 VSTM2B NUDT19 TDRD12 SLC7A9
RGS9BP DIAPH3 CYBC1 HEXD PDCD5 KIR3DL3 FOXK2 ZNF808 CHST8 CYP2G1P ZNF345 NECAB1 LOC284379 LOC400684 ZNF507 OTUD6B DPY19L3 ZNF813 ZNF331 ZNF137P CALB1 SLC26A7 LRRC69 SDC2 RIPK2
ZNF461 ZNF829 VN1R4 BIRC8 FAM90A27P ZNF845 ZNF347 RAB40B ANKRD27 RBM12B RBM12B-AS1 FSBP TMEM67 LINC03103 NARF FN3KRP FN3K ZNF701 TMEM64 C8orf88 TPM3P9 ZNF611 ZNF600 KIR2DL1 DECR1
TSHZ3 ZNF534 NBN FHOD3 CPQ
